Organism: Bos taurus
Source: Gene Ontology annotations
Aspect: biological process
Evidence codes: IBA biological aspect of ancestor; IEA electronic annotation; ISS sequence or structural similarity

Genes annotated directly (1):
- SPATA19 (spermatogenesis associated 19): involved in, ISS; IBA; IEA

GO term: sperm mitochondrion organization
A process that is carried out at the cellular level which results in the assembly, arrangement of constituent parts, or disassembly of sperm mitochondria; the process in which they take on their characteristic morphology; they are flattened, elongated, and arranged circumferentially into a tight helical coil around the tail-dense fibers of the mature sperm.
Identifier: GO:0030382
Synonyms: sperm mitochondria organisation
Parent terms: is a mitochondrion organization
